GO term: Fc receptor mediated stimulatory signaling pathway
Species: Bos taurus
Database: Gene Ontology annotations
Description: The series of molecular signals generated as a consequence of a the binding of the Fc portion of an immunoglobulin by an Fc receptor capable of activating or perpetuating an immune response. The Fc portion of an immunoglobulin is its C-terminal constant region.
Identifier: GO:0002431
Synonyms: Fc receptor mediated stimulatory signalling pathway; Fc-receptor mediated stimulatory signaling pathway
Parent terms: is a immune response-activating cell surface receptor signaling pathway
Child terms with annotated genes: Fc-gamma receptor signaling pathway involved in phagocytosis (2); positive regulation of mast cell activation by Fc-epsilon receptor signaling pathway (1)
Aspect: biological process
Evidence codes: IBA biological aspect of ancestor

Genes annotated directly (1):
- LYN (LYN proto-oncogene, Src family tyrosine kinase): involved in, IBA

Further genes annotated to more specific terms (3):
IFNG, MYO1G, NR4A3
